Set: Conjunctival telangiectasis
Species: Homo sapiens
Database: Enrichr library DisGeNET
Set type: genes associated with a disease
Resource: https://www.disgenet.org

Genes (14):
- DDB2 (damage specific DNA binding protein 2)
- MASP1 (MBL associated serine protease 1)
- ATM (ATM serine/threonine kinase)
- GLA (galactosidase alpha)
- XPC (XPC complex subunit, DNA damage recognition and repair factor)
- ERCC5 (ERCC excision repair 5, endonuclease)
- CTSA (cathepsin A)
- ENG (endoglin)
- ERCC2 (ERCC excision repair 2, TFIIH core complex helicase subunit)
- ERCC4 (ERCC excision repair 4, endonuclease catalytic subunit)
- ERCC3 (ERCC excision repair 3, TFIIH core complex helicase subunit)
- PCNA (proliferating cell nuclear antigen)
- ACVRL1 (activin A receptor like type 1)
- XPA (XPA, DNA damage recognition and repair factor)
